Organism: Rattus norvegicus
Source: Rat Genome Database disease ontology annotations
Evidence codes: IEP expression pattern; ISO sequence orthology

Genes annotated directly (63):
- Acta2 (actin alpha 2, smooth muscle): ISO from ClinVar PMID:10532176; ISO from ClinVar PMID:13129918; ISO from ClinVar PMID:15138499; 3 more
- Adam10 (ADAM metallopeptidase domain 10): IEP PMID:20621845
- Adam17 (ADAM metallopeptidase domain 17): IEP PMID:20621845
- Arih1 (ariadne RBR E3 ubiquitin protein ligase 1): ISO from ClinVar PMID:25741868
- Asph (aspartate-beta-hydroxylase): ISO from ClinVar PMID:11241487; ISO from ClinVar PMID:25741868
- Blk (BLK proto-oncogene, Src family tyrosine kinase): ISO from ClinVar PMID:32748548
- Cbs (cystathionine beta synthase): ISO from ClinVar PMID:10215408
- Col1a1 (collagen type I alpha 1 chain): ISO from ClinVar PMID:16786509; ISO from ClinVar PMID:25741868; ISO PMID:29137225
- Col3a1 (collagen type III alpha 1 chain): ISO from ClinVar PMID:10706896
- Col5a1 (collagen type V alpha 1 chain): ISO from ClinVar PMID:10471441; ISO from ClinVar PMID:10796876
- Col5a2 (collagen type V alpha 2 chain): ISO from ClinVar PMID:11940702; ISO from ClinVar PMID:17576681
- Col6a3 (collagen type VI alpha 3 chain): ISO PMID:29137225
- Ctsb (cathepsin B): ISO from ClinVar PMID:32748548
- Cxcl10 (C-X-C motif chemokine ligand 10): severity, ISO PMID:16014397
- Cxcl9 (C-X-C motif chemokine ligand 9): severity, ISO PMID:16014397
- Cxcr3 (C-X-C motif chemokine receptor 3): severity, ISO PMID:16014397
- Defb30 (defensin beta 30): ISO from ClinVar PMID:32748548
- Defb44 (defensin beta 44): ISO from ClinVar PMID:32748548
- Efemp2 (EGF-like fibulin extracellular matrix protein 2): ISO from ClinVar PMID:21563328
- Eln (elastin): ISO from ClinVar PMID:11175284; ISO from ClinVar PMID:25741868
- Fbn1 (fibrillin 1): ISO from ClinVar PMID:10189222; ISO from CTD PMID:21909107; ISO from ClinVar PMID:27229674; 19 more
- Fbn2 (fibrillin 2): ISO from ClinVar PMID:11536364; ISO from ClinVar PMID:11754102
- Flna (filamin A): ISO from ClinVar PMID:10982489; ISO from ClinVar PMID:11704759; ISO from ClinVar PMID:12612583; 1 more
- Foxe3 (forkhead box E3): ISO from ClinVar PMID:26854927
- Gata4 (GATA binding protein 4): ISO from ClinVar PMID:25741868; ISO from ClinVar PMID:28492532
- Gata5 (GATA binding protein 5): ISO from ClinVar PMID:22641149
- Lox (lysyl oxidase): ISO from ClinVar PMID:24033266
- Mat2a (methionine adenosyltransferase 2A): ISO from ClinVar PMID:17576681; ISO from ClinVar PMID:25557781
- Med12 (mediator complex subunit 12): ISO from ClinVar PMID:10405444; ISO from ClinVar PMID:17576681; ISO from ClinVar PMID:18414213
- Mfap5 (microfibril associated protein 5): ISO from ClinVar PMID:25434006
- Miat (myocardial infarction associated transcript): ISO PMID:30989723
- Mir140 (microRNA 140): ameliorates, ISO PMID:32678444
- Mir145 (microRNA 145): ISO PMID:30989723
- Mmp1 (matrix metallopeptidase 1): ISO PMID:15561045; ISO PMID:16820601
- Mmp12 (matrix metallopeptidase 12): ISO PMID:16820601
- Mmp14 (matrix metallopeptidase 14): ISO PMID:16820601
- Mmp2 (matrix metallopeptidase 2): IEP PMID:20621845; ISO from CTD PMID:16159824; ISO PMID:16159824
- Mmp8 (matrix metallopeptidase 8): ISO PMID:16820601
- Mmp9 (matrix metallopeptidase 9): IEP PMID:20621845; ISO from CTD PMID:16159824; ISO PMID:16678588; 1 more
- Myh11 (myosin heavy chain 11): ISO from ClinVar PMID:10199307; ISO from ClinVar PMID:11727201; ISO from ClinVar PMID:16199547; 1 more
- Mylk (myosin light chain kinase): ISO from ClinVar PMID:11029314; ISO from ClinVar PMID:16399953; ISO from ClinVar PMID:17576681
- Nde1 (nudE neurodevelopment protein 1): ISO from ClinVar PMID:11727201; ISO from ClinVar PMID:16199547
- Neil2 (nei-like DNA glycosylase 2): ISO from ClinVar PMID:32748548
- Notch1 (notch receptor 1): ISO from ClinVar PMID:15472075; ISO from ClinVar PMID:16729972
- Plod1 (procollagen-lysine, 2-oxoglutarate 5-dioxygenase 1): ISO from ClinVar PMID:10329027; ISO from ClinVar PMID:10686424
- Prkg1 (protein kinase cGMP-dependent 1): ISO from ClinVar PMID:16646045; ISO from ClinVar PMID:25741868
- Robo4 (roundabout guidance receptor 4): ISO from ClinVar; ISO from CTD PMID:30455415; ISO from ClinVar PMID:32748548
- Serpine1 (serpin family E member 1): ISO PMID:23814118
- Ski (Ski proto-oncogene): ISO from ClinVar PMID:15979919; ISO from ClinVar PMID:16327884; ISO from ClinVar PMID:25741868
- Slc2a10 (solute carrier family 2 member 10): ISO from ClinVar PMID:14569121; ISO from ClinVar PMID:16550171
- Smad2 (SMAD family member 2): ISO from ClinVar PMID:25741868
- Smad3 (SMAD family member 3): ISO from ClinVar PMID:10092624
- Smad4 (SMAD family member 4): ISO from ClinVar PMID:10398437; ISO from ClinVar PMID:10441006; ISO from ClinVar PMID:10790223
- Smad6 (SMAD family member 6): ISO from ClinVar
- Srfbp1 (serum response factor binding protein 1): ISO from ClinVar PMID:12417550
- Tgfb2 (transforming growth factor, beta 2): ISO from ClinVar PMID:10611753; ISO from CTD PMID:22772368; ISO from ClinVar PMID:22772368
- Tgfb3 (transforming growth factor, beta 3): ISO from ClinVar PMID:16199547; ISO from ClinVar PMID:17576681
- Tgfbr1 (transforming growth factor, beta receptor 1): ISO from ClinVar PMID:10025408; ISO from ClinVar PMID:12499371; ISO from ClinVar PMID:15731757; 1 more
- Tgfbr2 (transforming growth factor, beta receptor 2): ISO from ClinVar PMID:10362519; ISO from ClinVar PMID:10789724; ISO from CTD PMID:16027248; 1 more
- Thsd4 (thrombospondin type 1 domain containing 4): ISO PMID:32855533
- Timp1 (TIMP metallopeptidase inhibitor 1): ISO PMID:16820601
- Timp2 (TIMP metallopeptidase inhibitor 2): ISO PMID:16820601
- Timp3 (TIMP metallopeptidase inhibitor 3): ISO PMID:16820601

Further genes annotated to more specific terms (5):
Cep20, Bmerb1, Tsc1, Acox1, Tmpo

Disease: thoracic aortic aneurysm
An aortic aneurysm that is located in the thoracic aorta.
Identifier: DOID:14004
Synonyms: thoracic aortic aneurysm and aortic dissection; THORACIC AORTIC ANEURYSM OR DISSECTION; Thoracic Aortic Aneurysms; Thoracic Aortic Aneurysms and Aortic Dissections; Thoracic Aortic Aneurysms and Dissections; thoracoabdominal aortic aneurysm
Parent terms: is a aortic aneurysm
Child terms with annotated genes: Loeys-Dietz syndrome 2 (4); Loeys-Dietz syndrome 1 (2); Familial Thoracic Aortic Aneurysm 10 (2); Familial Thoracic Aortic Aneurysm 4 (5); Familial Thoracic Aortic Aneurysm 6 (5); Familial Thoracic Aortic Aneurysm 8 (1); Familial Thoracic Aortic Aneurysm 11 (1); Loeys-Dietz Syndrome, Type 1b (1); Familial Thoracic Aortic Aneurysm 9 (1); Familial Thoracic Aortic Aneurysm 7 (1); Multisystemic Smooth Muscle Dysfunction Syndrome (1); Familial Thoracic Aortic Aneurysm 1 (6); Familial Thoracic Aortic Aneurysm 12 (1); Familial Thoracic Aortic Aneurysm 2 (2)
